Transcription factor: ZNF813 (zinc finger protein 813)
Species: Homo sapiens
Database: ChEA3 tissue library, circulatory
Content: genes co-expressed with the factor in samples of this tissue

Co-expressed genes (300):
ZNF765, ZNF28, ZNF766, RO60, DCUN1D1, ZNF850, ZNF557, ZNF761, LIN7C, ZNF234, PALS2, ZNF451, ZNF570, ZNF568, BROX, RC3H1, TOR1AIP2, MCM9, FBXW7, GPALPP1, CTD-2245F17.3, PAPOLG, ZNF566, CEP57L1, GDAP2,
ZNF665, ABRAXAS1, ZFX, TRIM13, DCAF16, SBNO1, ZNF626, ZNF101, ZNF829, ZFP30, ZNF674, ZNF426, EXOSC6, CUL5, STRN3, ZFP82, NAPG, SIKE1, KRR1, ETNK1, ZNF639, STXBP4, MATR3, MTPAP, ZNF836,
ZNF320, ZNF624, PIAS2, ZNF440, OTULIN, PTBP2, MDM2, MTHFD2L, SPICE1, ZNF611, PTCD3, ZNF714, RUFY2, ERBIN, DNAL1, SOCS4, ZNF713, THAP5, ZNF652, POLK, PIK3C3, ZKSCAN3, SKIL, SUDS3, UBE3D,
MORC3, ATRX, MRPL42, MGA, MPHOSPH9, ZNF555, HACE1, INPP5B, AFG2A, METTL8, PDS5B, ZNF254, ZNF8, MED17, TTC33, TLK1, ARIH1, ZNF493, C17orf75, MEIOC, TMEM67, FAM227A, RSRC1, DPP8, HSPA4L,
NT5DC3, CNOT2, CEP295, ZNF644, TNRC6B, ZNF490, ZNF93, ZNF525, QTMAN, PEX13, SYNJ2BP, ZNF780A, ATL3, AP4S1, CACUL1, FAM204A, TASOR, ZNF486, ALG10B, DUSP19, PGGT1B, CNTLN, PTPN4, REST, ZNF527,
ZNF347, MCF2L2, RBM41, ZNF225, MMS22L, SAR1B, DNAJB14, AMN1, ZNF891, VCPIP1, SMAD4, AC156455.2, FBXL20, PGBD4, ZNF430, KRABD5, FOXN2, ZNF383, CYP4F8, ZNF286A, TYW5, ZNF43, ZFP14, LIN54, PTGR3,
NUGGC, SLC35A3, KCNA7, FNIP1, YIPF6, SCIN, ZNF382, CDKAL1, TRAPPC2, FBXO22, ZNF224, TMEM170A, RPP14, SEC14L6, METTL15, ZNF252P, CEP152, EXOC8, APPL1, EML6, CEP76, SMAD2, FOXP1, GPATCH2, ZNF660,
CFAP97D1, LRRC57, N4BP2, NRDE2, ATP6V0A2, KIR3DX1, HYCC2, MDM4, CEP97, ZNF546, AGO3, NANOG, ARID2, GTPBP10, TTC39B, RBM27, CYP20A1, THUMPD1, BDP1, ADGRF1, SUZ12P1, METTL21A, SH2D3A, LRRC74B, E2F5,
NPFFR1, CASP8AP2, CARF, CTDSPL2, ESCO1, TULP4, SDCCAG8, SNX27, SP3, PELI2, ZNF667, ZZZ3, MTO1, XIAP, BRWD3, HAPSTR1, SAG, VMA21, TAF8, TFAP4, ZNF121, RP11-307A17.2, ANGEL2, LINS1, DR1,
ZNF345, RLIM, MRE11, ZNF826P, ZBP1, ZNF562, ASB3, PLEKHA3, XPNPEP3, TOGARAM2, TRIM33, TRIM38, SOS2, ZNG1A, AKAP9, CCNT1, LCOR, BRWD1, C5AR2, GPLD1, HCAR1, TRIP11, TCEANC2, ZNF200, ZNF969P,
ERCC4, LYRM7, INO80D, ZNF273, ZNF7, ZNF24, ZYG11B, ZBTB35, CARNMT1, PPP1R12A, RPS6KA5, ZNF788P, CTCFL, INAVA, METTL14, MTX3, SLC35E3, KIN, UBE2W, TBC1D31, PTEN, ZNF385C, ZNF431, SPIRE2, DMAC2L,
ZNF70, SREK1, C12orf76, ZBTB10, ZNF587, CHD1, CCP110, KLHL28, FOXL2NB, SPOPL, FAM221A, CEP43, TMEM168, RP11-113D6.10, CROCCP3, CTC-281F24.3, SNRNP48, ZNF253, COX18, CA5A, SHISAL2A, ZNF548, KIF6, RBM12B, ZNF432
